Organism: Homo sapiens
Source: KEA3, BioGRID 2021 library
Content: binding partners from BioGRID

Interacting proteins (34):
- AIFM1 (apoptosis inducing factor mitochondria associated 1)
- ARHGEF1 (Rho guanine nucleotide exchange factor 1)
- CDH1 (cadherin 1)
- CLSTN1 (calsyntenin 1)
- DCAF15 (DDB1 and CUL4 associated factor 15)
- EFTUD2 (elongation factor Tu GTP binding domain containing 2)
- FGB (fibrinogen beta chain)
- GBF1 (golgi brefeldin A resistant guanine nucleotide exchange factor 1)
- GTF2E2 (general transcription factor IIE subunit 2)
- HGH1 (HGH1 cochaperone)
- HGS (hepatocyte growth factor-regulated tyrosine kinase substrate)
- HSPA9 (heat shock protein family A (Hsp70) member 9)
- KEAP1 (kelch like ECH associated protein 1)
- MAP4 (microtubule associated protein 4)
- MED4 (mediator complex subunit 4)
- MRPL43 (mitochondrial ribosomal protein L43)
- NONO (non-POU domain containing octamer binding)
- NSFL1C (NSFL1 cofactor)
- NTRK1 (neurotrophic receptor tyrosine kinase 1)
- PDZK1 (PDZ domain containing 1)
- PITHD1 (PITH domain containing 1)
- PLEKHA4 (pleckstrin homology domain containing A4)
- PPP1R2 (protein phosphatase 1 regulatory inhibitor subunit 2)
- RABL2A (RAB, member of RAS oncogene family like 2A)
- RBM8A (RNA binding motif protein 8A)
- RHBDD1 (rhomboid domain containing 1)
- RHBDF2 (rhomboid 5 homolog 2)
- SFN (stratifin)
- SNRNP27 (small nuclear ribonucleoprotein U4/U6.U5 subunit 27)
- STAU1 (staufen double-stranded RNA binding protein 1)
- TTC4 (tetratricopeptide repeat domain 4)
- VIRMA (vir like m6A methyltransferase associated)
- YWHAB (tyrosine 3-monooxygenase/tryptophan 5-monooxygenase activation protein beta)
- YWHAZ (tyrosine 3-monooxygenase/tryptophan 5-monooxygenase activation protein zeta)

Kinase: SLK (STE20 like kinase)
